# Leber congenital amaurosis 9

Organism: Homo sapiens
Source: Rat Genome Database disease ontology annotations
Evidence codes: EXP inferred from experiment; IAGP association of genotype and phenotype; ISS sequence or structural similarity

A Leber congenital amaurosis that has material basis in mutation in the NMNAT1 gene on chromosome 1p36.

Genes annotated directly (1):
- NMNAT1 (nicotinamide nucleotide adenylyltransferase 1): EXP from CTD; IAGP from ClinVar; IAGP from OMIM; 14 more

Identifier: DOID:0110005
Synonyms: amaurosis congenita of Leber, type 9; LCA9; Leber congenital amaurosis, type 9
Parent terms: is a autosomal recessive disease; is a Leber congenital amaurosis
